Relations of Homo sapiens FST in curated interaction databases, through Pathway Commons

FST interacts with ADAM12 (IntAct) [PMID 15574124]; ADAM8 (IntAct) [PMID 15574124]; ADRM1 (HPRD) [PMID 12242034]; ANG (IntAct) [PMID 17991437]; ATF2 (BIND) [PMID 15546613]; BEX2 (IntAct/BioGRID) [PMID 32296183]; BMP5 (HPRD) [PMID 11580864]; BMPR1A (BioGRID) [PMID 16198295]; BMPR2 (BioGRID) [PMID 16198295]; C8orf33 (IntAct/BioGRID) [PMID 21900206]; CATSPER1 (IntAct/BioGRID) [PMID 32296183]; CDC6 (BIND) [PMID 16109380]; CERK (BioGRID) [PMID 33961781]; CREB5 (IntAct/BioGRID) [PMID 32296183]; CSNK2A1 (BIND) [PMID 15893730]; CSNK2B (BIND) [PMID 15893730]; CTDP1 (BIND) [PMID 15893730]; DECR1 (BioGRID) [PMID 33961781]; DIP2A (IntAct) [PMID 20860622]; DR1 (BIND) [PMID 15893730]; DRAP1 (BIND) [PMID 15893730]; E2F1 (BIND) [PMID 15706352]; E2F2 (BIND) [PMID 15706352]; E2F3 (BIND) [PMID 15706352]; E2F4 (BIND) [PMID 11799067, 15525513, 15706352, 15782160].
FST interacts with ERCC3 (BIND) [PMID 15893730]; FN1 (HPRD) [PMID 16336961]; FOXA1 (IntAct/BioGRID) [PMID 34591612]; FOXM1 (BIND) [PMID 15654331]; FSTL1 (IntAct) [PMID 20860622]; GTF2F1 (BIND) [PMID 15893730]; H2BC18 (IntAct/BioGRID) [PMID 30021884]; HECTD3 (BioGRID) [PMID 33961781]; HOXA1 (IntAct/BioGRID) [PMID 32296183]; INHA (HPRD) [PMID 2036994]; INHBA (BIND/BioGRID/HPRD) [PMID 7887917, 16198295, 22267736]; INHBE (BioGRID) [PMID 12242034]; JUN (BIND) [PMID 15546613]; KDM5A (BIND) [PMID 15949438]; LRP4 (BioGRID) [PMID 33961781]; MCM5 (BIND) [PMID 16109380]; MED23 (BIND) [PMID 15893730]; MEST (IntAct/BioGRID) [PMID 21900206]; MYC (BIND) [PMID 15944709]; NPM1 (IntAct/BioGRID) [PMID 30021884]; ORC1 (BIND) [PMID 16109380]; ORC2 (BIND) [PMID 16109380]; ORC4 (BIND) [PMID 16109380]; OSCP1 (BioGRID) [PMID 33961781]; POLR2A (BIND) [PMID 15899964].
FST interacts with POLR2D (BIND) [PMID 15893730]; RARA (BioGRID) [PMID 30021884]; RB1 (BIND) [PMID 15949438]; RBL2 (BIND) [PMID 15525513, 15949438]; RHOBTB1 (BIND) [PMID 15949438]; RPS27A (BioGRID) [PMID 33961781]; SORL1 (BioGRID) [PMID 33961781]; STAT5A (BIND) [PMID 15735688]; SUB1 (BIND) [PMID 15893730]; TAF1 (BIND) [PMID 15899964]; TBP (BIND) [PMID 15893730]; TK1 (IntAct/BioGRID) [PMID 21900206]; TXN (IntAct/BioGRID) [PMID 12099690, 32296183]; UBA52 (BioGRID) [PMID 33961781]; UBB (BioGRID) [PMID 33961781]; UBC (BioGRID) [PMID 33961781]; ZNF146 (BioGRID) [PMID 33961781]; ZNF417 (IntAct) [PMID 32296183]; ZNF587 (IntAct/BioGRID) [PMID 32296183]; ZNF696 (BioGRID) [PMID 33961781]; ZZEF1 (BioGRID) [PMID 33961781].